core mediator complex
Candida dubliniensis CD36, Gene Ontology annotations

A protein complex that interacts with the carboxy-terminal domain of the largest subunit of RNA polymerase II and plays an active role in transducing the signal from a transcription factor to the transcriptional machinery. The core mediator complex has a stimulatory effect on basal transcription, and contains most of the same subdomains as the larger form of mediator complex -- a head domain comprising proteins known in Saccharomyces as Srb2, -4, and -5, Med6, -8, and -11, and Rox3 proteins; a middle domain comprising Med1, -4, and -7, Nut1 and -2, Cse2, Rgr1, Soh1, and Srb7 proteins; and a tail consisting of Gal11p, Med2p, Pgd1p, and Sin4p -- but lacks the regulatory subcomplex comprising Ssn2, -3, and -8, and Srb8 proteins. Metazoan core mediator complexes have similar modular structures and include homologs of yeast Srb and Med proteins.

Identifier: GO:0070847
Synonyms: C mediator complex; S mediator complex
Parent terms: is a RNA polymerase II transcription regulator complex
Aspect: cellular component
Evidence codes: IDA direct assay

Genes annotated directly (2):
- TLO1: part of, IDA PMID:25356803
- TLO2: part of, IDA PMID:25356803
